Disease: atypical Fanconi syndrome-neonatal hyperinsulinism syndrome
Species: Homo sapiens
Database: GenCC gene-disease validity submissions
Identifier: MONDO:0034110

Genes (1):
- HNF4A (hepatocyte nuclear factor 4 alpha): supportive (autosomal dominant, Orphanet) PMID:24285859
